taste receptor binding (GO:0031883)
Homo sapiens, miEAA, GO Annotations indirect mature

microRNAs (19):
hsa-miR-6881-3p hsa-miR-6756-3p hsa-miR-2861 hsa-miR-7111-3p hsa-miR-627-3p hsa-miR-3127-3p hsa-miR-525-5p hsa-miR-1207-3p hsa-miR-196a-5p hsa-miR-6780a-3p hsa-miR-423-3p hsa-miR-6791-3p hsa-miR-520a-5p hsa-miR-3667-3p hsa-miR-6829-3p hsa-miR-6769a-3p hsa-miR-877-3p hsa-miR-3180-5p hsa-miR-6734-3p
